Organism: Xenopus tropicalis
Source: Gene Ontology annotations
Aspect: biological process
Evidence codes: IBA biological aspect of ancestor

Genes annotated directly (1):
- thada (THADA, armadillo repeat containing): involved in, IBA

GO term: negative regulation of endoplasmic reticulum calcium ion concentration
Any process that decreases the concentration of calcium ions in the endoplasmic reticulum.
Identifier: GO:0032471
Synonyms: endoplasmic reticulum calcium ion concentration reduction; ER calcium ion concentration reduction; reduction of calcium ion concentration in endoplasmic reticulum; reduction of calcium ion concentration in ER; reduction of endoplasmic reticulum calcium ion concentration; reduction of ER calcium ion concentration
Parent terms: is a endoplasmic reticulum calcium ion homeostasis
